Set: Adolescent Obesity
Species: Homo sapiens
Database: Harmonizome dataset DisGeNET Gene-Phenotype Associations
Link: https://www.disgenet.org/browser/0/1/0/C4317171
Set type: phenotype
Association: gene-phenotype associations curated from genetic association studies
Measurement: genetic association by data aggregation from genome-wide association and other genetic association studies

Genes (18):
- LEP (leptin)
- CETP (cholesteryl ester transfer protein)
- IL6 (interleukin 6)
- APOA5 (apolipoprotein A5)
- MTNR1B (melatonin receptor 1B)
- HLA-DRB1 (major histocompatibility complex, class II, DR beta 1)
- PLG (plasminogen)
- FTO (FTO alpha-ketoglutarate dependent dioxygenase)
- MCL1 (MCL1 apoptosis regulator, BCL2 family member)
- GCG (glucagon)
- BRCA1 (BRCA1 DNA repair associated)
- HLA-A (major histocompatibility complex, class I, A)
- PNPLA3 (patatin like domain 3, 1-acylglycerol-3-phosphate O-acyltransferase)
- IRX3 (iroquois homeobox 3)
- CRP (C-reactive protein)
- APOA1 (apolipoprotein A1)
- OPRM1 (opioid receptor mu 1)
- ADIPOQ (adiponectin, C1Q and collagen domain containing)
